Organism: Mus musculus
Source: MSigDB 2026.2.Mm, GO biological process

Members (9):
- Hus1 (HUS1 checkpoint clamp component)
- Nae1 (NEDD8 activating enzyme E1 subunit 1)
- Zfp830 (zinc finger protein 830)
- Ticrr (TOPBP1-interacting checkpoint and replication regulator)
- Donson (downstream neighbor of SON)
- Clspn (claspin)
- Rad17 (RAD17 checkpoint clamp loader component)
- Topbp1 (topoisomerase (DNA) II binding protein 1)
- Hus1b (HUS1 checkpoint clamp component B)

Set: GOBP_MITOTIC_DNA_REPLICATION_CHECKPOINT_SIGNALING
mitotic DNA replication checkpoint signaling
Exact source: GO:0033314
